Organism: Homo sapiens
Source: Rat Genome Database disease ontology annotations
Evidence codes: IAGP association of genotype and phenotype

Genes annotated directly (2):
- EYA1 (EYA transcriptional coactivator and phosphatase 1): IAGP from ClinVar; IAGP from OMIM; IAGP from ClinVar PMID:10464653; 12 more
- SIX1 (SIX homeobox 1): IAGP from ClinVar PMID:12843324

Disease: branchiootorenal syndrome 1
A branchiootorenal syndrome that has material basis in heterozygous mutation in the EYA1 gene on chromosome 8q13.3.
Identifier: DOID:0111423
Synonyms: BOR1
Parent terms: is a branchiootorenal syndrome
